Regulator: NONO (non-POU domain containing octamer binding)
Organism: Homo sapiens
Source: RegNetwork

Targets (13):
AR CA2 FXR2 MAD1L1 MIA NONO PIN1 PLEKHF2 POLR1H POLR2A PSPC1 SFPQ SPI1
